Organism: Saccharomyces cerevisiae S288C
Source: Gene Ontology annotations
Aspect: biological process
Evidence codes: IGI genetic interaction; IMP mutant phenotype; RCA reviewed computational analysis

Genes annotated directly (3):
- UGA1 (4-aminobutyrate transaminase): involved in, IMP PMID:3888627; RCA
- GAD1 (glutamate decarboxylase GAD1): involved in, RCA
- UGA2 (succinate-semialdehyde dehydrogenase (NAD(P)(+))): involved in, IGI with GAD1 PMID:11031268; IMP PMID:11031268; RCA

GO term: GABA shunt
The chemical reactions and pathways resulting in the formation of succinate from L-glutamate via gamma-aminobutyrate (GABA), bypassing two steps of the TCA cycle. It operates through the sequential conversion of glutamate to GABA by glutamate decarboxylase, transamination of GABA to succinic semialdehyde by GABA transaminase, and oxidation of succinic semialdehyde to succinate by succinate semialdehyde dehydrogenase.
Identifier: GO:0006540
Synonyms: 4-aminobutyrate shunt; gamma aminobutyrate shunt; gamma-aminobutyrate shunt; glutamate decarboxylation to succinate
Parent terms: is a succinate metabolic process; is a glutamate metabolic process; is a proteinogenic amino acid metabolic process
